Organism: Homo sapiens
Source: Harmonizome dataset Biocarta Pathways
Set type: pathway
Association: protein-pathway associations from curated pathways
Measurement: association by literature curation

Genes (9):
- RXRA (retinoid X receptor alpha)
- PPARG (peroxisome proliferator activated receptor gamma)
- EP300 (EP300 lysine acetyltransferase)
- MED1 (mediator complex subunit 1)
- PPARGC1A (PPARG coactivator 1 alpha)
- LPL (lipoprotein lipase)
- NCOA2 (nuclear receptor coactivator 2)
- NCOA1 (nuclear receptor coactivator 1)
- CREBBP (CREB binding lysine acetyltransferase)

Gene set: role of ppar-gamma coactivators in obesity and thermogenesis
Link: http://cgap.nci.nih.gov/Pathways/BioCarta/h_ppargPathway
